PMC12074813-aging-17-206236-s004.xlsx-NMNAT2-ATF2_ATF2
Homo sapiens, Harmonizome dataset Rummagene Transcription Factor Associations 2026

Study: PMC12074813
Set type: transcription factor
Association: gene-transcription factor associations from automated text-mining of biomedical literature
Measurement: association by text-mining

Genes (52):
BACH1, BCL3, BHLHE40, CEBPB, CHD1, CHD2, CHD7, CREB1, CTCF, E2F6, EGR1, EP300, EZH2, GABPA, GATA2, GATA3, GTF2F1, H2AZ1, HDAC2, HDAC6, JUN, JUND, KDM4A, KDM5A, KDM5B,
MAX, MAZ, MXI1, MYC, MYOG, PHF8, POLR2A, RAD21, RBBP5, RCOR1, REST, SAP30, SIN3A, SMC3, SP4, SUZ12, TAF1, TAL1, TBP, TCF12, TCF7L2, TEAD4, USF1, USF2, YY1,
ZNF143, ZNF263
